Organism: Rattus norvegicus
Source: Rat Genome Database disease ontology annotations
Evidence codes: ISO sequence orthology; ISS sequence or structural similarity

Genes annotated directly (12):
- Aldh1a2 (aldehyde dehydrogenase 1 family, member A2): ISO PMID:12563036; ISS from MouseDO
- Arvcf (ARVCF, delta catenin family member): ISO PMID:9126485
- Comt (catechol-O-methyltransferase): ISO from ClinVar PMID:25741868; ISO from CTD PMID:8886163
- Crkl (CRK like proto-oncogene, adaptor protein): ISO from CTD PMID:16399080; ISS from MouseDO
- Dvl1 (dishevelled segment polarity protein 1): ISO PMID:8644734
- Fgf8 (fibroblast growth factor 8): ISO from CTD PMID:16399080; ISS from MouseDO
- Hnf1a (HNF1 homeobox A): ISO from ClinVar PMID:10333057
- Kat6a (lysine acetyltransferase 6A): ISO PMID:22921202; ISS from MouseDO
- Tbx1 (T-box transcription factor 1): ISO from OMIM; ISO from ClinVar PMID:11239417; ISO PMID:11242110; 4 more
- Tert (telomerase reverse transcriptase): ISO from ClinVar PMID:15814878
- Tp53 (tumor protein p53): ISO PMID:25197075
- Ufd1 (ubiquitin recognition factor in ER associated degradation 1): ISO PMID:10024240

Genes annotated directly: ISO from CTD (4):
- Dgcr2
- Dgcr6
- Dgcr8 (DGCR8 microprocessor complex subunit)
- Ess2 (ess-2 spliceosome associated protein)

Genes annotated directly: ISS from MouseDO (10):
Plxnd1 Ndst1 Vegfa Tgfbr2 Dicer1 Zfp366 Dock1 Hoxa3 Foxn1 Chrd

Disease: DiGeorge syndrome
A syndrome that has material basis in a large deletion of the chromosome 22q11.2 region which includes the DGS gene needed for development of the thymus and related glands with subsequent lack of T-cell production.
Identifier: DOID:11198
Synonyms: 22q11.2 deletion syndrome; 22q11.2DS; autosomal dominant Opitz G Bbb syndrome; chromosome 22q11.2 deletion syndrome; DGS; DiGeorge's syndrome
Parent terms: is a autosomal dominant disease; is a 22q11 Deletion Syndrome
